Organism: Homo sapiens
Source: Probes & Drugs

Targets (12):
- APEX1 (apurinic/apyrimidinic endodeoxyribonuclease 1): biochemical pActivity 5.0
- ESR2 (estrogen receptor 2): biochemical pActivity 5.28
- ALDH1A1 (aldehyde dehydrogenase 1 family member A1): biochemical pActivity 5.05
- DUSP3 (dual specificity phosphatase 3): biochemical pActivity 5.99
- RECQL (RecQ like helicase): biochemical pActivity 4.68
- PTPN11 (protein tyrosine phosphatase non-receptor type 11): biochemical pActivity 6.11
- ESR1 (estrogen receptor 1): biochemical pActivity 4.74
- POLB (DNA polymerase beta): biochemical pActivity 5.0
- TDP1 (tyrosyl-DNA phosphodiesterase 1): biochemical pActivity 4.4
- TGR: biochemical pActivity 4.65
- NR4A1 (nuclear receptor subfamily 4 group A member 1): biochemical pActivity 4.79
- CTDSP1 (CTD small phosphatase 1): biochemical pActivity 5.44

Compound: WAY-335083
